# ADAM23

Organism: Homo sapiens
Source: miEAA, NPInter mature

microRNAs (112):
- hsa-miR-1246
- hsa-miR-301a-3p
- hsa-miR-33a-3p
- hsa-miR-1184
- hsa-miR-145-3p
- hsa-miR-200a-3p
- hsa-miR-19b-2-5p
- hsa-miR-17-3p
- hsa-miR-924
- hsa-miR-944
- hsa-miR-587
- hsa-miR-599
- hsa-miR-449a
- hsa-miR-34c-3p
- hsa-miR-148a-3p
- hsa-miR-150-3p
- hsa-miR-3134
- hsa-miR-19b-1-5p
- hsa-miR-143-3p
- hsa-miR-600
- hsa-miR-148b-3p
- hsa-miR-761
- hsa-miR-1225-3p
- hsa-miR-1226-3p
- hsa-miR-501-3p
- hsa-miR-2276-3p
- hsa-miR-431-3p
- hsa-miR-141-3p
- hsa-miR-1305
- hsa-miR-2054
- hsa-miR-1229-3p
- hsa-miR-411-3p
- hsa-miR-509-3p
- hsa-miR-449b-3p
- hsa-miR-633
- hsa-miR-1263
- hsa-miR-130a-3p
- hsa-miR-1267
- hsa-miR-301b-3p
- hsa-miR-544a
- hsa-miR-1264
- hsa-miR-510-5p
- hsa-miR-96-3p
- hsa-miR-3161
- hsa-miR-1270
- hsa-miR-4295
- hsa-miR-3165
- hsa-miR-130b-3p
- hsa-miR-452-3p
- hsa-miR-2052
- hsa-miR-152-3p
- hsa-miR-4294
- hsa-miR-509-3-5p
- hsa-miR-449c-3p
- hsa-miR-26a-1-3p
- hsa-miR-1178-3p
- hsa-miR-335-3p
- hsa-miR-146b-3p
- hsa-miR-1237-3p
- hsa-miR-1248
- hsa-miR-34a-3p
- hsa-miR-1236-3p
- hsa-miR-941
- hsa-miR-1205
- hsa-miR-299-3p
- hsa-miR-4302
- hsa-miR-214-3p
- hsa-miR-3158-3p
- hsa-miR-520d-3p
- hsa-miR-889-3p
- hsa-miR-323b-3p
- hsa-miR-1252-5p
- hsa-miR-2113
- hsa-miR-3180-3p
- hsa-miR-26a-2-3p
- hsa-miR-33b-3p
- hsa-miR-454-3p
- hsa-miR-34b-3p
- hsa-miR-181a-2-3p
- hsa-miR-515-3p
- hsa-miR-3182
- hsa-miR-4317
- hsa-miR-641
- hsa-miR-802
- hsa-miR-524-3p
- hsa-miR-379-3p
- hsa-miR-367-3p
- hsa-miR-627-5p
- hsa-miR-194-3p
- hsa-miR-1298-5p
- hsa-miR-98-5p
- hsa-miR-200c-3p
- hsa-miR-10a-3p
- hsa-miR-20a-3p
- hsa-miR-297
- hsa-miR-1179
- hsa-miR-380-3p
- hsa-miR-4252
- hsa-miR-1912-3p
- hsa-miR-592
- hsa-miR-662
- hsa-miR-563
- hsa-miR-593-3p
- hsa-miR-146a-3p
- hsa-miR-296-3p
- hsa-miR-19a-3p
- hsa-miR-106a-3p
- hsa-miR-519e-3p
- hsa-miR-495-3p
- hsa-miR-202-3p
- hsa-miR-589-3p
- hsa-miR-384
